myofibrillar myopathy 1
Mus musculus, Rat Genome Database disease ontology annotations

A myofibrillar myopathy that has material basis in heterozygous, homozygous, or compound heterozygous mutation in the desmin gene on chromosome 2q35.

Identifier: DOID:0080092
Synonyms: arrhythmogenic right ventricular cardiomyopathy 7; arrhythmogenic right ventricular dysplasia, familial, 7; ARVC7; ARVD7; autosomal recessive limb-girdle muscular dystrophy due to desmin deficiency; autosomal recessive limb-girdle muscular dystrophy type 2R
Parent terms: is a arrhythmogenic right ventricular cardiomyopathy; is a autosomal dominant disease; is a myofibrillar myopathy; is a autosomal recessive limb-girdle muscular dystrophy
Evidence codes: IAGP association of genotype and phenotype; ISO sequence orthology

Genes annotated directly (5):
- Ttn (titin): ISO from ClinVar PMID:25741868
- Ldb3 (LIM domain binding 3): IAGP from MouseDO
- Chchd10 (coiled-coil-helix-coiled-coil-helix domain containing 10): ISO from ClinVar PMID:25741868
- Des (desmin): IAGP from MouseDO; ISO from OMIM; ISO from ClinVar PMID:10430757; 2 more
- Sftpc (surfactant associated protein C): ISO from ClinVar PMID:25741868
